Organism: Homo sapiens
Source: Orphanet rare diseases and associated genes

Associated genes (1):
- DNAJC12 (DnaJ heat shock protein family (Hsp40) member C12): disease-causing germline mutation(s), PMID:28132689

Disease: Hyperphenylalaninemia due to DNAJC12 deficiency
A rare inborn error of metabolism characterized by increased serum phenylalanine, associated with variable neurological symptoms ranging from mild autistic features or hyperactivity to severe intellectual disability, dystonia, and parkinsonism. Laboratory analyses show normal tetrahydrobiopterin (BH4) metabolism and low levels of the CSF monoamine neurotransmitter metabolites homovanillic acid and 5-hydroxyindoleacetic acid.
Identifier: ORPHA:508523
Parent terms: is a Disorder of pterin metabolism; is a Persistent combined dystonia
